duplicated head
Xenopus laevis, Xenbase phenotype annotations

Any abnormal duplication of the head.

Identifier: XPO:0115812
Synonyms: abnormal duplication of head; abnormally duplicated head

Genes whose perturbation gives this phenotype (15):
- hwa.L (huluwa L homeolog): mRNA injection PMID:38968117
- wnt8a.L (Wnt family member 8A L homeolog): mRNA injection PMID:26244992; mRNA injection PMID:27147711; mRNA injection PMID:35372345
- otx2.L (orthodenticle homeobox 2 L homeolog): mRNA injection PMID:25005894
- gsc.L (goosecoid homeobox L homeolog): mRNA injection PMID:25005894
- ldb1.L (LIM domain binding 1 L homeolog): mRNA injection PMID:25005894
- wnt1.L (Wnt family member 1 L homeolog): mRNA injection PMID:2673541
- atp6v0c.L (ATPase, H+ transporting, lysosomal 16kDa, V0 subunit c L homeolog): mRNA injection PMID:21761475
- hhex.S (hematopoietically expressed homeobox S homeolog): mRNA injection PMID:16936074
- ctnnb1.L (catenin beta 1 L homeolog): mRNA injection PMID:16936074
- ctnnb1.S (catenin beta 1 S homeolog): mRNA injection PMID:16936074
- ssbp3.L (single stranded DNA binding protein 3 L homeolog): mRNA injection PMID:25005894
- hhex.L (hematopoietically expressed homeobox L homeolog): mRNA injection PMID:16936074
- lhx1.L (LIM homeobox 1 L homeolog): mRNA injection PMID:25005894
- atp6v0c.S (ATPase, H+ transporting, lysosomal 16kDa, V0 subunit c S homeolog): mRNA injection PMID:21761475
- wnt8a.S (Wnt family member 8A S homeolog): mRNA injection PMID:26244992; mRNA injection PMID:27147711
